Transcription factor: FOXC1 (forkhead box C1)
Species: Homo sapiens
Database: ChEA3 tissue library, urinary
Content: genes co-expressed with the factor in samples of this tissue

Co-expressed genes (300):
ZNF503 KHSRP CDX2 MDC1 SETD1A BRD2 PDX1 MAZ PRR14 BCOR ZNF768 BARHL2 NKX2-5 DLX2 SP9 ZNF689 HOXB9 HTR6 DLX4 PRMT2IP UTS2R H1-10 DHFR SF1 CDT1
USP22 LMX1B RNF40 GBX1 HCFC1 FBRS ZNF777 LBX1 BCORL1 IRF2BP1 FOXRED2 CSNK1E AMOT AGBL5 GATA4 FOXB1 CERS1 WNK2 DPYSL5 ALKBH5 HNRNPUL1 UTF1 AKIRIN2 SF3A1 ENTREP3
EFNA2 EN2 CNOT3 SLIT2 PARP1 HNRNPA0 HMX3 U2AF2 EDC3 IGF2BP1 KDM5C MEN1 CBX2 BAG6 SLAIN1 NT5C3B PRRC2A GATA6 BRSK2 FOXD2 POM121 PIK3R2 RAVER1 PELP1 TMEM121
ARHGAP39 SMC1A SF3A2 PRPF8 TLE3 LLGL1 RBM10 KIF7 PTF1A FOXG1 CSK JPH3 PRCC SPEN FBXL19 TRIM28 SOX12 UBE2O CDC25A CCDC97 KCNC1 HAND1 EMILIN3 PTBP1 HIC2
CASKIN1 SYT3 CDK16 MPP2 MTA1 NRGN CHERP NELFA SIX1 MAML1 CNNM3 USP11 WBP11 PITX3 POLR2A CPSF7 NCAPD3 PDXP HNRNPL CHAF1A DNAAF5 DHX30 SRCAP ADAT3 RTL6
FBRSL1 NKX3-2 UBA1 REEP2 CBX4 RADIL CKB STRN4 RBM42 ADRA2C ZNF629 TAB1 LINC02693 FAM53C ISL2 FOXK2 POU4F1 REPIN1 GRK6 FAM171A2 LRRC24 BAHCC1 SMARCB1 DIRAS1 TBX1
ILF3 PRRT4 YWHAE MANEAL ZNF282 GSK3A MCM2 PHF21B ZNF48 ATXN2L GPRASP2 THAP10 TMEM198 ADAM11 CFAP119 YY1 HMX1 TICRR ELK1 DVL2 LRFN1 UNK RP11-486O13.5 POM121C FNDC10
ALKAL1 TBC1D10B H2AX ZNRF2P1 GNAZ C22orf46P DPF1 MAPK7 HOXD11 GTF3C1 CENPV AMH TCOF1 DMRTA2 HOXD13 SSRP1 ZBTB12 RNF187 WIZ FZD9 MLST8 CTB-50L17.10 EIF4A3 HES4 SPMIP4
HOXA11 NONO BICRA MCM7 INTS14 NPAS1 HIRA CALM3 PHF10 RPS15 PPP5C ARF1 FMC1-LUC7L2 TIGD3 ESS2 SMOC1 CBX6 HOXC13 SRSF2 WNT11 EXO1 TELO2 IRS4 RADX PRRC2B
RP11-561C5.4 XRCC3 HNRNPAB LMNB1 PRC1 LHX2 OTUD5 PRR22 MACROH2A2 HEY2 PCDH19 ESPL1 SNAP47 ADCY1 RNF126 TACC3 ZC3H18 MCM3 KCNB2 MAPK8IP2 TMEM201 FAM8A1 KHDRBS1 ZNF512B WASF1
GSE1 TUBGCP2 TOP3A SRRT MYPOP GJA3 SLC35F1 BTBD2 CDC7 POLDIP3 ARID3B SCAF1 MLLT1 SENP3 TLNRD1 ZNF213 TLE4 WNT3A BCL7A FOXD4 NME4 ARRB2 POLD1 BLM RP6-24A23.6
PRR12 LRP3 CFAP77 NUP62CL MCM10 PAGR1 ZCCHC3 MKS1 PRR7 MED24 LARP1 UBE2S ANKRD63 COPS3 MCM5 TOMM40 MNX1 DDX54 KAZALD1 MYBL2 DNMT1 PRMT5 MIF ZNF764 EMD
